# GOMF__HEPARAN_SULFATE_GLUCOSAMINE_3_SULFOTRANSFERASE_ACTIVITY

Organism: Homo sapiens
Source: MSigDB 2026.2.Hs, GO molecular function

[heparan sulfate]-glucosamine 3-sulfotransferase activity

Members (7):
- HS3ST2 (heparan sulfate-glucosamine 3-sulfotransferase 2)
- HS3ST1 (heparan sulfate-glucosamine 3-sulfotransferase 1)
- HS3ST4 (heparan sulfate-glucosamine 3-sulfotransferase 4)
- HS3ST5 (heparan sulfate-glucosamine 3-sulfotransferase 5)
- HS3ST6 (heparan sulfate-glucosamine 3-sulfotransferase 6)
- HS3ST3A1 (heparan sulfate-glucosamine 3-sulfotransferase 3A1)
- HS3ST3B1 (heparan sulfate-glucosamine 3-sulfotransferase 3B1)

Exact source: GO:0008467
